PMC7566571-supp 075176.120 Supplemental Tables.xlsx-Supplemental Table S9-Down In OE HAC And Down In MSC Chond
Homo sapiens, Enrichr library Rummagene signatures

Study: PMC7566571
Set type: gene sets mined from supplementary tables of open-access papers
Resource: https://rummagene.com/

Labelled down (29):
AKR1C1, AKR1C2, AKR1C3, AKR1C4, ALDH3A2, ALPK2, BASP1, CTSB, G6PD, GAS1, GLIPR2, HMOX1, KITLG, LOXL1, LPIN1, LXN, NQO1, PCDH18, PDE5A, PEA15, PLPP3, RASD1, STING1, SUGCT, SVEP1,
TAF9B, TFRC, TGFBR3, UBE2L6
